Organism: Drosophila melanogaster
Source: Alliance of Genome Resources disease annotations
Evidence codes: IEA electronic annotation

Associated genes (1):
- spin (spinster): implicated via orthology, IEA based on SPNS2 (Hsa)

Disease: autosomal recessive nonsyndromic deafness 115
An autosomal recessive nonsyndromic deafness characterized by onset in early childhood of severe sensorineural hearing impairment that has material basis in homozygous or compound heterozygous mutation in the SPNS2 gene on chromosome 17p13.2.
Identifier: DOID:0111643
Synonyms: autosomal recessive deafness 115; DFNB115; hearing loss, autosomal recessive 115; SPNS2-related condition
Parent terms: is a autosomal recessive nonsyndromic deafness
